Organism: Homo sapiens
Source: DisGeNET, all sources
Class: Disease or Syndrome

Score 0.1 to 0.3 (3):
CYP27B1, VDR, FAM20C

Score below 0.1, mostly text-mined (4):
- CYP3A4 (cytochrome P450 family 3 subfamily A member 4)
- SMS (spermine synthase)
- TRPV5 (transient receptor potential cation channel subfamily V member 5)
- RSS

Disease: Vitamin D-dependent rickets
UMLS: C0221468
